Gene set: anterior olfactory area, ventral part
Species: Mus musculus
Database: Enrichr library Allen Brain Atlas
Set type: genes expressed above or below the brain average in a brain structure
Resource: http://www.brain-map.org/

Up-regulated or higher (301):
Cytip, Actl6a, Spata13, Ccdc57, Btnl2, Trat1, Uba7, Bard1, Xpc, Slc25a21, TAS2R10, Nav1, Foxred2, Htr7, Nectin1, Adamts19, Garin5b, Kiss1, Ccn1, Nmt2, Cdc42se1, Figla, Ybx1, Rab44, Zfp503,
Tbx2, Lrrtm4, Mmp21, Ndst4, Fjx1, Yes1, Cnih2, Myot, Ipo13, Or10a2, Pde6b, Nemp2, Abcc6, Hnf1a, Gatc, Adamts18, Pan3, Rad51c, Slc12a1, Npc1l1, Rac2, Hspb3, Zfp90, Vsig2, Cinp,
Commd1, Oxtr, Bpifa1, Gmpr, Tmtc3, Pstpip1, Gcnt1, Cimap1c, Filip1, Sox4, Golga4, Trpm1, Snapc2, Rasa2, Klhl14, Nab1, Slpi, OR1I1, Lipt1, Trim40, Gabrr1, Fgf8, Filip1l, Capn6, Dpys,
Slc60a1, Crb1, Gask1b, Ocel1, Nat8b-ps, Ydjc, Bub1b, Kcnb2, Pnmt, Sigirr, C1d, Tnpo1, Gng4, Eomes, Asb7, Gfer, Prss23, Otx1, Plin1, Ablim3, Pik3c2a, Ciao2a, Ppfibp1, Fgf4, Or4k1,
Nphp1, Kif26a, Cpne8, Plekha2, Tmem181a, Ccdc122, Vipr2, Lypd5, Galnt4, Lrrc63, Tatdn3, Bcl11a, Trim42, Angptl4, Tfpi2, Rapgef6, Gstcd, Dcx, Slc9a9, Nmb, Abca13, Zscan12, Cpb2, Guf1, Cntln,
Crtac1, Pbx3, Slitrk4, Pcbp3, Cacna2d4, Med11, Nr2c1, Asxl3, Bpi, Fosl2, Spata22, Map3k10, Sall1, Kank3, Ambp, Npffr2, Efna4, C9ORF116, Serpinb2, Cdk18, Siglec1, Negr1, Tshr, Pkp4, Spata16,
Phf2, Rims4, OR1L6, Lgr4, Gp1ba, Krt15, Pdss2, Gse1, Ptn, Wnt7b, Rad17, Myocd, Mtap, Ugt2b5, Or1q1, Vamp2, Mcph1, Nfia, Hes1, Sp8, Gtf2h1, Vcl, Tbc1d21, Bbs10, Adam20,
Cox15, Cdc25c, Ctnna3, Prpsap1, C16ORF95, Trip13, Prokr2, Gnpda2, Gata2, Sla, Setbp1, Prg3, Prrt4, Dlx2, Gkn2, Gzma, Atxn1, Ms4a3, Gprc5a, Prr15l, Derl3, Ankrd1, Usp21, Lgr6, Lyzl1,
Il5ra, Sh3tc1, Or10c1, Gpr142, Marveld1, Fzd10, Map3k1, Pum1, Sntg2, Nr0b1, Fam3c, Has2, Slfnl1, Dsc2, Csn3, C11ORF96, Gen1, Tmem40, Il5, Tchhl1, Eppin, Dnajb9, Rnf183, Neu2, Dpp4,
Zfr, Or1b1, Il1rn, Trim55, Gdpd3, Cidea, Slc22a14, Ccl5, Rapsn, Inhba, Col6a1, Emp1, COMMD3-BMI1, Pdgfc, ZNF595, Rnasel, Ehf, Ms4a13, Cdhr1, Fgfbp1, Zbtb40, Psma8, Wnt5b, Cpsf4l, Nlrp9b,
Sertad4, Nr0b2, Ncor1, Pon3, Gkn1, S100g, Gstm1, Hoxa10, Lama3, Prim1, Sebox, Serpina5, Ust, Gpr65, Hnrnpr, Cnga1, Fastkd5, Aldh3a1, STRA13, Txndc17, Dclre1c, Chic2, Mas1, Shc4, Abcc12,
Rpp21, Agbl3, Pcsk5, Slc13a2, Tcf15, Pglyrp3, Gbp2, C3ORF18, Ism1, Dntt, C4ORF17, Acot4, C1ORF162, Cdh16, Crisp2, Fbln2, Clec7a, Tbx6, Or10w1, Chd1l, Alox15, Gabrr2, Gpat2, Gadd45g, Alas2,
Baiap2l2

Down-regulated or lower (300):
Tas1r1 Eci2 Clasp2 Glrx5 C4ORF50 Syt2 Stat5a Arhgef40 Atp13a4 Nrsn2 Orc3 Kcnj12 Nrf1 Fam120b Eif1b Crot Map4k2 Atp1b3 KIAA1522 Traf2 Gas6 Ccdc92 Washc3 Sema4g Piwil4
Alg2 M6pr Cops9 Otx2 Fgf20 Kank4 Irx1 A1bg Chst8 Cnot2 Arap1 Abraxas2 Ltbp3 BOD1L1 Fntb Naxe Cenpw Aldoc Smg6 Enpp5 Vamp1 Lrfn5 Lgals2 Rbms3 Tppp3
Pnkd Recql5 Acadvl Rimklb R3hdml Naa50 Fbxo10 Klhdc10 Emx1 Cd81 Trmt112 Nfic Pdcd2 Cstb Etfrf1 Tns2 Exosc4 Lrrc39 Lsamp Col15a1 Prkaa1 Mtss1 Emb Sin3a Pdia4
Pars2 Gpld1 Ghsr Dbp Chst3 G6pc3 Slc17a3 Sfmbt2 Ggct Msl1 Nenf Lrpprc Batf Adprhl1 Pnpla7 Znhit6 Ugdh Mpp1 Csgalnact2 Ccbe1 Fnbp1 Cables1 Tmem208 Sdhd Dppa5a
Rnft2 Cfap100 Gys2 Igfals Pgm1 Polr1c Pparg Cubn Elovl1 Hsd17b11 Ate1 Unc5cl Fam149a Mmaa Dgcr2 Mab21l1 Prodh2 Flnb Nova1 Spg7 Mmgt1 Glp1r Hdhd3 Yipf2 Acadl
Maea Hes7 Ndufs8 Slc30a9 Rgs17 Atp6v1g1 Sncg Ephb6 Plcb4 Jund Glb1 Ache Chat Txndc8 Fads6 Lhx1 Ankrd24 Oprl1 Eci1 Galr1 Ankrd55 C9ORF117 F2r Ucp3 Hapln4
Mphosph6 Hspa4l Dennd1b Mrap2 Foxo4 Rpl26 Atmin Ttc21a Atp1a4 Pvalb Ero1a Cd55 Cep350 CYP4A22 Zhx3 Dnali1 Drg2 Il6st Efemp2 Hspd1 Rcan3 Gtf2h4 Lrrcc1 Clcn5 Bend6
Slc7a10 Rab9b Grb10 LOC100130301 Lamtor2 Ino80d Bbs2 Il1r1 Trappc4 Ndufa6 Ofd1 Rhoj Ccdc82 Ido1 Lipt2 Sparc Adamtsl4 Clcn6 Bloc1s1 Spag4 Ppox Zfp609 Kcna2 Tmem43 Hmx3
Rpl6 Slc27a2 Mafk Mrpl47 Crebl2 Apln C16ORF70 Uba2 Epha8 Dnpep Il33 Uncx Agtr2 Sfxn4 Folr1 Dhrs13 Gpr108 Dgkq Angptl6 Ubfd1 Clic6 Gabrq Tmem126b Fbxw8 Vat1l
Chpf Pals1 Cpt1a Il12a Klf7 Fbln1 Whrn Hes6 Zfp521 Pygb Fggy Dsg3 Slc24a1 Aifm2 Edem3 Sntn Rps8 Entpd3 Spink8 Caprin2 Lmf1 Akr7a5 Grsf1 Itprid1 Slc25a33
Nhs Tsc22d4 Aga Zfp512 Cript Poglut1 Slc17a6 Mastl Osbpl9 Ephb2 Pcdh7 Akap12 Arl6ip4 Stard10 Caskin1 Ampd2 Pttg1 Styk1 Pnpla6 Tead1 Slc16a6 Cdh18 Lat Pno1 Ndufb2
Mad1l1 Cdh7 Il9r Taf13 Slc1a6 Fam8a1 Slitrk6 Carmil3 Etfa Cyp26b1 Ptprcap Timm8b Wnt9a Eml3 Cct8 Spint2 Cldn14 Wbp2 Rnaseh1 Lmtk3 Sgpp2 Spata4 Khnyn Rab4b Tulp1
